Organism: Mus musculus
Source: Enrichr library Allen Brain Atlas
Set type: genes expressed above or below the brain average in a brain structure
Resource: http://www.brain-map.org/

Up-regulated or higher (301):
Tekt4, Pdcd1lg2, Atp5f1a, Gpc5, Nme5, Adamts16, Arrdc3, Armc3, Gon4l, Ptchd1, Npr1, Ttll6, Tbkbp1, Tubgcp3, Pdxk, Adh4, Mrpl4, Axin2, Nefh, Odad2, Pawr, Ece2, Tbcd, Galnt7, Dkk2,
Ccdc60, Adamts3, Fez2, Antxr2, Stk3, Mki67, Zfp521, Suclg2, Ankrd52, Slc5a9, Kcnk15, Zfp879, Zfp57, Bmpr1b, Ate1, Adgrv1, Or2b11, Pik3c2b, Colec10, Fcgr2b, Frmd4a, Arhgap19, Tmem89, Atl3, Magee1,
Ankrd23, Cpd, Otx2, Nexn, Dpysl2, Drc3, Cysltr2, Heatr1, Ntn3, Lamp3, Srp72, C8ORF59, Mboat7, Musk, Ndufb8, Pwwp3a, Fam120b, Farsb, Gpr35, Pcdhgb7, Vapb, Tm4sf1, Sebox, H2ac15, Taar5,
Aldh4a1, Ttc34, Fxyd6, Odad3, Zbtb2, Snx6, Crebzf, Arpc1b, Nmral1, Itga2b, Serpinf1, Cdkn3, C17ORF80, Slc6a11, C11ORF65, Nhlh2, Cacna2d2, Vamp4, Sspo, Lpar5, Tm2d3, Ltbp3, Arl10, Vwa3a, Oprl1,
Dnajc27, Rag2, Crebl2, Rfx6, Tppp3, Sec24d, Tmem39b, Prodh2, Iqcg, Poc1b, Crb2, Aldoc, Riiad1, Fxyd3, Pkd2l2, Rbpms2, Msx1, Ppil6, Il4i1, Sema6c, Ppt2, Prdx6, Asl, Abcg2, Grin2d,
Pdia4, Cd83, Ikzf4, Cfap100, Exosc10, Pdia2, Trim8, Ucn, Npas1, Or2ag1, Cdhr4, Ugdh, Actl7b, Chchd1, Wdr77, Bpnt2, Pax3, Phlpp2, Pygb, Nipal3, As3mt, C1d, Fads1, Etv4, Fam149a,
Ube2j1, Tmx4, Haao, Oprm1, Pcdhgb6, Mkrn1, Plekhb2, Slitrk6, Agrn, Nhlrc3, Slc25a18, Rassf1, Rpgr, Tnfsf13, Dync2h1, Ankrd55, Tmigd1, C22ORF23, Cyth2, Nova1, Gnrhr, Sfn, Lefty2, Cstf2, Pax6,
Th, Pole, Gprc5c, Zbtb7b, Eaf2, Tm4sf20, Tshz2, Ppp1r3d, Comtd1, Spp2, Krt32, Icmt, Enkur, Cyc1, Gkn1, Hcrtr2, Nap1l3, Lair1, Foxj1, C9ORF9, Clnk, Carmil3, Cfap52, KIAA1024L, Ppm1n,
Spin4, Slc7a11, Fbxo10, Dgkq, Gad2, Padi4, Pcnx3, Gys2, Wwp2, Cr1l, Fsip1, Syt4, Colgalt1, Or6n1, Ang, Rpl27a, C20ORF96, Zfp467, C1ORF189, Lratd2, Rln3, Ca3, Cd69, C12ORF65, Agtrap,
Ugt2a2, Prmt2, Fem1b, Nrip2, Rwdd3, Baiap3, Spata18, Kif27, Mcoln1, C9ORF116, Dnai3, Nkain3, Hsd17b6, Ubap2, Osbpl1a, Sntb1, ZNF773, TUBA3E, Snapin, Or1j1, Dgat1, Spag8, Krt4, Rfx7, Cul4b,
Cachd1, Vwa5b2, Krt36, Chrna3, Vamp2, Nsun4, Hdac11, Xkr8, C17ORF98, Sqle, Tk1, Gbp7, Stard10, Inpp5f, Amtn, FAM127C, Got1l1, Cysltr1, Limk1, Ankrd44, Trim10, Prr18, Ckap2, Cdhr2, Vps18,
Rd3, Adss1, Ascl1, Ccdc78, Tspan6, Kcnk7, Tcf7l2, Pnliprp1, Gzmk, Eri1, Idua, Tspan10, Col15a1, Dkk4, Opalin, ZNF286A, Ccnd1, Ppm1a, Fhad1, Zfyve16, Ush2a, Taf4b, Cib2, Zbbx, Eef2kmt,
Agxt2

Down-regulated or lower (300):
A2ml1, Acadm, Acap1, Ace2, Acer1, Acss3, Actrt2, Ada, Adra2a, Afm, Akap3, Alpl, Amdhd2, Angpt4, Angptl2, Ankle1, Ankrd40, Anxa10, Arid3a, Atp5mc1, B4galt2, Babam2, Baiap2l1, Bicdl2, Borcs8,
Brms1, Brs3, C10ORF82, C11ORF53, C11ORF85, C16ORF86, C17ORF50, C1ORF68, C5ORF47, C7ORF34, C8ORF33, C9ORF152, Ccdc42, Ccl20, Ccl22, Cct6b, Cdkl3, Cela2a, Cep152, Cfd, CHST6, Cip2a, Cldn8, Clec4n, Clip1,
Clvs2, Cndp2, Cnksr2, Coro1a, Cplx4, Cry1, CST9L, Gip, Scp2, Cxcr3, Cyp2u1, CYP3A7, CYP4A11, Dcun1d3, Ddx46, Dhx29, Dio3, Dmp1, Dock5, Dpp7, Dpt, Dscc1, Dse, Dvl2, Eif2ak1,
Elovl3, Enpep, Esrp1, Fabp4, Faf1, Faim, Fam162b, Fbxl20, Fbxl8, Fkbp14, Fosl2, Foxr1, Foxr2, Ftsj1, Gapdhs, Gata4, Gcgr, Gemin8, Ggh, Ggt6, Gins3, Gmds, Gpr34, Gpr87, Grpel2,
Gsdma, Hcfc1r1, Hdac9, Herpud2, Hoxb5, Hpse, Hspb2, Hyal3, Ifna4, Ifng, Ifngr2, Il10ra, Il17rd, Ino80c, Ipmk, Itgal, Itih1, Itih2, Itih4, Itk, Kansl1l, Kcnq4, Kcnv1, Kif11, Kif16b,
Lars2, Lcn12, Lefty1, Lin54, Lipi, Lmcd1, Lpin3, Lrrc26, Lrrc52, Lrrc58, Luc7l, Lum, Lvrn, Ly6d, Ly86, Lyg1, Lyzl4, Manbal, Map3k1, Marchf10, Mark2, Med22, Megf10, Mettl14, Mfap1a,
Mlec, Mrc2, Mrpl38, Mthfd1l, Mthfs, Mtmr9, Mutyh, Myl1, Myl2, Myo5c, Nhej1, Nmrk1, Nol8, Npl, Nr1h3, Nsd1, Nup50, Nutf2, Nxnl2, Nxph2, Oas2, Ocstamp, Or4k1, Or51f2, Or5a1,
Or5i1, Pals2, Parp14, Pcdh8, Pcdhac1, Pcdhb15, Pde6h, Pebp4, Pfn4, Pkp2, Pla2g4d, Plscr1, Pof1b, Pofut1, Polr2g, Pom121l2, Ppp1r14b, Procr, Prpf4b, Prrg4, Prss22, Prss36, Psca, Psmd10, Pspn,
Qpct, Rab17, Rab40b, Rapgef3, Rassf7, Rbm28, Rbm44, Rbpjl, Rcc1l, Rdh14, Rem2, Rmnd5b, Rnf213, Ror2, Rpl37, Rundc1, S100a14, Sack1c, Scgb1a1, Scmh1, Scn9a, Sdf2l1, Senp1, Serpine1, Setd7,
Sf3b3, Sf3b5, Sftpa1, Sh2d6, Sh3bgrl, Shbg, Slc16a12, Slc25a45, Slc26a9, SLFN12L, Snta1, Snx7, Xdh, Sox30, Spata19, Spem1, Sptlc3, St6galnac6, Stard6, Stk26, Stx19, Stx2, Sycn, Synrg, Tac1,
Tal2, Taok3, Tap1, TAS2R13, TAS2R4, TAS2R60, Tbx15, Tbx4, Tcaf2, Tesk2, Tgm1, Tgm5, Thap7, Thg1l, Thrsp, Thumpd1, Timd4, Tlr3, Tmcc3, Tmem150b, Tmem88, Tnfaip8l2, Tnfrsf8, Tnni3k, Tpk1,
Trh, Trim27, Trim54, Tspan31, Tstd1, Tufm, Uba7, Ube2b, Ube2d2a, Uck2, Ugt1a1, Umodl1, Urb2, Ush1c, Usp13, Vgll2, Vsig1, Wdr76, Xylb, Yod1, Zc3hc1, Zfp770, ZNF267, ZNF35, Zscan10

Set: JcPV part of the periaqueductal gray
